Organism: Homo sapiens
Source: Enrichr library Rare Diseases AutoRIF Gene Lists
Set type: genes associated with a disease
Resource: https://amp.pharm.mssm.edu/geneshot/

Genes (69):
- MAL (mal, T cell differentiation protein (MAL blood group))
- IL1RN (interleukin 1 receptor antagonist)
- FGF2 (fibroblast growth factor 2)
- PRKN (parkin RBR E3 ubiquitin protein ligase)
- CRH (corticotropin releasing hormone)
- CRP (C-reactive protein)
- FGF1 (fibroblast growth factor 1)
- CASP8 (caspase 8)
- CIC (capicua transcriptional repressor)
- IL18 (interleukin 18)
- VEGFA (vascular endothelial growth factor A)
- C3 (complement C3)
- NOD2 (nucleotide binding oligomerization domain containing 2)
- PCNA (proliferating cell nuclear antigen)
- POLE (DNA polymerase epsilon, catalytic subunit)
- HLA-A (major histocompatibility complex, class I, A)
- S100A12 (S100 calcium binding protein A12)
- ITCH (itchy E3 ubiquitin protein ligase)
- LRRK2 (leucine rich repeat kinase 2)
- CAPS2 (calcyphosine 2)
- TG (thyroglobulin)
- MEFV (MEFV innate immunity regulator, pyrin)
- DPT (dermatopontin)
- TPO (thyroid peroxidase)
- C6 (complement C6)
- F11 (coagulation factor XI)
- IL17C (interleukin 17C)
- HLA-C (major histocompatibility complex, class I, C)
- SMAD3 (SMAD family member 3)
- MICA (MHC class I polypeptide-related sequence A)
- POR (cytochrome p450 oxidoreductase)
- TNF (tumor necrosis factor)
- LPIN2 (lipin 2)
- LARS1 (leucyl-tRNA synthetase 1)
- NLRP3 (NLR family pyrin domain containing 3)
- HP (haptoglobin)
- CDKAL1 (CDKAL1 threonylcarbamoyladenosine tRNA methylthiotransferase)
- GLA (galactosidase alpha)
- NLRP12 (NLR family pyrin domain containing 12)
- PSTPIP2 (proline-serine-threonine phosphatase interacting protein 2)
- PTS (6-pyruvoyltetrahydropterin synthase)
- CD4 (CD4 molecule)
- ACE (angiotensin I converting enzyme)
- ICAM1 (intercellular adhesion molecule 1)
- CAD (carbamoyl-phosphate synthetase 2, aspartate transcarbamylase, and dihydroorotase)
- CD68 (CD68 molecule)
- CASP1 (caspase 1)
- C7 (complement C7)
- SH3BP2 (SH3 domain binding protein 2)
- BCR (BCR activator of RhoGEF and GTPase)
- CAPS (calcyphosine)
- EGF (epidermal growth factor)
- BAD (BCL2 associated agonist of cell death)
- GAL (galanin and GMAP prepropeptide)
- HLA-B (major histocompatibility complex, class I, B)
- KIF21B (kinesin family member 21B)
- MSC (musculin)
- PSTPIP1 (proline-serine-threonine phosphatase interacting protein 1)
- LBP (lipopolysaccharide binding protein)
- PIP (prolactin induced protein)
- C2 (complement C2)
- RPE (ribulose-5-phosphate-3-epimerase)
- NCF4 (neutrophil cytosolic factor 4)
- CARD14 (caspase recruitment domain family member 14)
- MSN (moesin)
- FGFR2 (fibroblast growth factor receptor 2)
- PTPN22 (protein tyrosine phosphatase non-receptor type 22)
- MDM2 (MDM2 proto-oncogene)
- IL6 (interleukin 6)

Set: SAPHO syndrome
